Organism: Homo sapiens
Source: Harmonizome dataset Pathway Commons Protein-Protein Interactions
Set type: interacting protein
Association: protein-protein associations from low-throughput or high-throughput protein-protein interaction data
Measurement: association by data aggregation

Genes (16):
CDK2 NR3C1 TBR1 CDK1 COIL UBC PSMD3 CCNB1 SMAD2 NRF1 CASK CDK4 GFI1B APTX CCNB2 EEF1A1

Gene list: TSPYL2
TSPY-like 2. This gene encodes a member of the testis-specific protein Y-encoded, TSPY-like/SET/nucleosome assembly protein-1 superfamily. The encoded protein is localized to the nucleolus where it functions in chromatin remodeling and as an inhibitor of cell-cycle progression. This protein may play a role in the suppression of tumor growth. [provided by RefSeq, Sep 2009] (NCBI Entrez Gene Database, 64061)
Link: http://www.ncbi.nlm.nih.gov/gene/64061
